Gene set: AKT2
Species: Homo sapiens
Database: Harmonizome dataset Kinase Library Serine Threonine Kinome Atlas
Description: v-akt murine thymoma viral oncogene homolog 2. This gene is a putative oncogene encoding a protein belonging to a subfamily of serine/threonine kinases containing SH2-like (Src homology 2-like) domains. The gene was shown to be amplified and overexpressed in 2 of 8 ovarian carcinoma cell lines and 2 of 15 primary ovarian tumors. Overexpression contributes to the malignant phenotype of a subset of human ductal pancreatic cancers. The encoded protein is a general protein kinase capable of phophorylating several known proteins. [provided by RefSeq, Jul 2008] (NCBI Entrez Gene Database, 208)
Set type: kinase
Association: substrate-kinase associations from high-thorughput phosphoproteomics data
Measurement: protein phosphorylation by PSPA

Genes (100):
MYO1F, ARHGAP11A, WNK1, HEXIM1, OSBPL5, RRAD, TP53RK, TRIM17, BTK, PRICKLE3, EMSY, PLXNB1, SCAF1, PDE3B, MYO1E, RASSF1, UBE2O, KIF2A, BRCA1, KIF27, KIF23, MKI67, TRA2A, PDE3A, WDR81,
RNF217, CREBZF, PRRT3, CCDC120, THOC5, ZNF687, CDC42BPA, CRYBG1, FRMD4B, GATA3, RPS6, FLJ22184, DMXL1, S1PR1, SEPTIN1, BAHD1, TRPS1, MVD, P3H3, SOX9, SRSF2, NEO1, GAS7, DEPDC5, SLC8B1,
PTPN12, URI1, RARA, HBP1, GRK7, GPR15, MAP3K11, RARG, PREX1, NOP2, SECISBP2L, MIDEAS, ANKRD33B, KCNN2, CEP128, SMARCC1, PYGO2, CDCA2, CDCA7, ZFP91, CHKB, DSP, CHERP, AEBP2, ATOSB,
SRRM1, RALA, PPP1R12A, EI24, PPIP5K2, TWIST1, PFKFB2, SETD2, DGKZ, INTS3, REM2, CDC25A, CDC25B, UBR5, SRRM2, ALPK3, PIANP, NUFIP2, MEPCE, KANK1, ASH1L, KCNJ16, DGAT1, KCNH2, LARP4B
